Gene list: E lineage variant WBPhenotype:0000834
Species: Caenorhabditis elegans
Database: WormEnrichr library RNAi Phenotypes WormBase 2018
Set type: genes associated with a phenotype

Genes (12):
end-3, kin-19, tlf-1, wrm-1, cdk-9, lit-1, apr-1, lag-1, mom-2, glp-1, end-1, unc-37
